Organism: Homo sapiens
Source: ChEA3, GTEx co-expression library
Content: the 300 genes whose expression follows the factor's most closely across GTEx samples

Co-expressed genes (300):
RFXAP, ING3, ZNF235, ZNF253, ZNF527, ZFAND1, ZC3H7A, SP4, PRORSD1P, SPIN3, ICE1, CASP8AP2, ZNF566, ZNF322, PAXIP1-AS2, ZNF567-DT, ZSCAN21, FAM133B, ABCB10, TSTD2, ZNF852, CCDC32, TIGD7, USP45, ZNF491,
ZNF37A, ST7, ZNF45, DENND4A, ZNF639, ZNF619, SARM1, ZNF510, HDX, PURA, RAB3GAP2, TTF1, ZNF197, ZNF175, PLPBP, GLUD1P3, RALGAPA1P1, ZNF283, WDR89, RAB30-DT, TYW3, USP16, TTC33, GIN1, ZNF181,
CYB5R5, CLCC1, ZNF625, ZNF34, RSL24D1, ERCC6L2-AS1, TMSB15B, EBAG9, WDCP, DUSP12, ZNF70, RSRC1, ZNF420, INPP5B, ARMC8, SNHG21, MCPH1, KBTBD3, ZNF614, RMP64, ZNF155, ZNF84, DNAJC24, ZNF221, ZNF484,
TAS2R14, ZNF774, SNX25, ZNF568, ZNF225, PRIMPOL, METTL18, ZFP37, CCR10, ZNF347, USP27X-DT, ZNF224, LIN52, SERF1A, ZNF790, ATRX, POLR2C, ZNF337, FAM185A, ZNF549, ZSCAN20, SPIN2B, SLC7A6OS, UTP14C, ZXDA,
UBR1, RPAP2, CEP120, TRDMT1, ZNF461, ZNG1B, DSCC1, SMC1A, GAS2L1, TSLIG1, THAP1, TMEM62, ZNF782, PWWP2A, ZNF674, TMEM131L, TIMM23B, ZNF615, BAIAP2, ZKSCAN8P1, ZEB1-AS1, ZNF441, RFX3-DT, GOSR1, SNRNP48,
METTL15, ADPRH, UMAD1, ZNF785, SPPL3, ZNF227, KIN, PCGF6, SLC25A38, POLK, GPALPP1, EIF2A, ZNF397, TSTD3P, LIPT1, ZNF660, RWDD1, IPO8, ZSCAN12, POLR3F, TOB2, TUBGCP4, DFFB, ARHGAP32, LRATD1,
ANAPC10, TRIM52, DNMT3A, UGDH-AS1, TIMM9, TRMT10B, ZNF674-AS1, KREMEN1, MKLN1-AS, TBCE, ZNF48, REEP4, ZNF594, SNX4, CEP295, AIMP1, ABHD18, MINK1, ZNF816, GTPBP10, TECR, INTS12, TRIM32, SLC35E2A, DCLRE1A,
RNF121, GPATCH8, ZFHX3, ZCCHC4, MTHFD2, B3GALNT2, PABIR1, ZNF442, ARL4A, ZFP82, RHBDL2, LNPEP, RPL13P5, ZNF501, TAF5L, CDC5L, EPC2, ZNF585A, ZNF148, IGSF3, ZCCHC10, ZC3H12C, CCDC107, MEF2D, CDPF1,
MCM3AP-AS1, METTL5, ZNF182, ZNF670-ZNF695, COL19A1, NXPH3, CHM, TATDN1, WDSUB1, ZDHHC3, ZNF17, ZNF77, RPRD2, NOL7, LYSMD3, ZNF385A, ZNF611, ZCCHC7, UPF3B, ENPP4, HMGN3-AS1, MTDH, ZNF891, ZNF480, ZNF530,
RAPGEFL1, TERF1, ENTPD1, MBNL1, ZNF41, MMGT1, MTFMT, RIOK2, MBD5, RAB11A, KRR1, BICRAL, CNOT7, TRAPPC11, ALG11, PHLDB3, POT1, NOMO2, PRPS1, ZNF383, SDR39U1, KBTBD4, ZNF354C, ZNF286B, GPR87,
KDM4C, NKAPP1, MEF2C-AS1, RBAK, FERRY3, ZNF142, TASP1, GRHL1, CERS3, RSF1, TRNT1, DHPS, MBTPS2, KMT2A, GEMIN2, IQANK1, ARL14EP, CARD14, ALKBH8, GLTP, ZIK1, ATF1, TMEM254, OVOL1, HNRNPA1L2,
RFX5, MIR4453HG, PAXIP1, ZBED8, PMS2P3, TRMT61B, SMYD4, LRCH3, CMIP, ZNF529-AS1, NECTIN4, APOOL, CHUK, DDX18, API5, JUP, ZNF696, TRIM29, DBR1, MNAT1, EVPL, NCOR1, RGS12, KCTD18, ASNSD1

Transcription factor: ZNF620 (zinc finger protein 620)
